# SW626

Organism: Homo sapiens
Source: Harmonizome dataset Sanger Dependency Map Cancer Cell Line Proteomics
Set type: cell line
Association: gene-cell line associations by differential expression of genes across cell lines
Measurement: protein expression by mass spectrometry

cell line derived from Colorectal Carcinoma Metastasis (Cell Model Passports, SIDM01168)

Higher abundance (100):
GOLPH3L, PTCD3, LIN7C, FAR1, CAMKK2, KRT80, MRPS24, SGPL1, C20orf204, NDUFAF7, SYNE3, XTBD1, FYCO1, TOMM40, TOP3A, SLC1A5, CARS2, KITLG, IKBIP, FMN2, CEP250, NUDT19, PPFIBP1, NPC2, FAM169A,
DPM1, MGAT5, PIR, ANKHD1, CTSV, BCL2L1, MRRF, NEDE, SLC2A1, ALDH1B1, NME3, SORBS1, PTTG1IP, CRAT, TPRN, MKI67, INTS3, CYP51A1, PPL, YARS2, SASS6, SMU1, PTCD1, RBM17, TRAP1,
TOMM5, MRPS35, MYEF2, ACSL4, EXOSC6, MRPS16, ADGRE5, CD9, MRPS18C, C2CD5, NCOA5, MAEA, AKAP8, RAB8A, SPTLC1, VWA8, OSBPL8, MRPS27, PMPCB, TTC5, MRPS2, ABHD11, CYB5B, XRN2, CST7,
CHERP, PTRH1, PTGES2, EFNB1, KRT77, CADM4, ITGA1, FASTKD4, NOVA2, FAT1, STT3B, LDLR, U2SURP, CST3, MED26, WFS1, AHCYL1, PTPN1, DLG1, SNX24, TMEM160, MRPS31, MISP, PMPCA, STOML2

Lower abundance (99):
MYL6B, TUBB, COPE, SUMO2, NAGK, PIK3R4, SUPT4H1, CTSL, ASF1B, SETX, FKBP15, CCDC97, MVD, CLCN3, SNX6, IFI27, PRR12, NMD3, PMVK, SH3BGRL2, OSGEP, RNASEH2A, CEL, GPHN, QKI,
NTPCR, NELFE, VPS4B, SLC17A5, COMMD9, C5orf22, VPS11, SEC23A, DNAJC21, TONSL, TSPAN1, ALDOC, NAA10, GATM, COPG1, AMDHD2, BLMH, CASP2, RAI1, HAUS8, YRDC, SNAPIN, PTPN6, PPIL3, RPF1,
AIRIM, PACS1, TACC1, IGF1R, RALGPS2, RELL1, GSR, UGT1A6, RPL37A, TSG101, ZNF830, ASCC2, DHFR, PFN2, AKR1E2, PRKAG1, NOL3, AP3S1, TXNDC9, PTK2, ARMCX4, TRAF3IP3, VPS37C, LRSAM1, PITHD1,
TBC1D13, ATP6V1C1, AIDA, SRP72, ZNF362, LOC105369971, RNF113A, PET117, TTTY16, LOC101060177, MRPS6, TTC9C, STAMBP, HPF1, FRA1C, COL10A1, ANKRD52, ARHGAP8, MIR3179-1, SKP2, NISCH, C1orf174, MTHFS, GSPT2

Link: https://cellmodelpassports.sanger.ac.uk/passports/SIDM01168
